Mouse Motor Cortex-subclass-oligodendrocyte
Mus musculus, Enrichr library Azimuth 2023

Set type: marker genes of a cell type
Resource: https://azimuth.hubmapconsortium.org/

Genes (9):
- Mog (myelin oligodendrocyte glycoprotein)
- Cldn11 (claudin 11)
- Mbp (myelin basic protein)
- Mal (myelin and lymphocyte protein, T cell differentiation protein)
- St18 (suppression of tumorigenicity 18)
- Mag (myelin-associated glycoprotein)
- Mobp (myelin-associated oligodendrocytic basic protein)
- Prr5l (proline rich 5 like)
- Pde4b (phosphodiesterase 4B, cAMP specific)
